anthranilate-CoA ligase activity
Pseudomonas aeruginosa PAO1, Gene Ontology annotations

Catalysis of the reaction: ATP + anthranilate + CoA = AMP + diphosphate + anthranilyl-CoA.

Identifier: GO:0018860
Synonyms: anthranilate--CoA ligase activity
Parent terms: is a CoA-ligase activity
Aspect: molecular function
Evidence codes: IDA direct assay; IEA electronic annotation

Genes annotated directly (1):
- pqsA (anthranilate--CoA ligase): enables, IDA PMID:18083812; IEA
